PD228801
Homo sapiens, Probes & Drugs

Targets (6):
- CYP1A2 (cytochrome P450 family 1 subfamily A member 2): biochemical pActivity 5.0
- CYP2C19 (cytochrome P450 family 2 subfamily C member 19): biochemical pActivity 5.5
- CYP2C9 (cytochrome P450 family 2 subfamily C member 9): biochemical pActivity 5.35
- CYP3A4 (cytochrome P450 family 3 subfamily A member 4): biochemical pActivity 4.6
- PTPN11 (protein tyrosine phosphatase non-receptor type 11): biochemical pActivity 5.4
- TSHR (thyroid stimulating hormone receptor): biochemical pActivity 4.7
